# succinyl-CoA metabolic process

Organism: Bos taurus
Source: Gene Ontology annotations
Aspect: biological process
Evidence codes: IBA biological aspect of ancestor; IEA electronic annotation; ISS sequence or structural similarity

The chemical reactions and pathways involving succinyl-CoA, a compound composed of the monovalent acyl group 3-carboxypropanoyl, derived from succinic acid by loss of one OH group, linked to coenzyme A.

Genes annotated directly (5):
- DLST (dihydrolipoamide S-succinyltransferase): involved in, ISS
- SUCLA2 (succinate-CoA ligase ADP-forming subunit beta): involved in, IBA
- OGDH (oxoglutarate dehydrogenase): involved in, ISS
- SUCLG2 (succinate-CoA ligase GDP-forming subunit beta): involved in, IEA; IBA
- LOC512541 (acyl-CoA thioesterase 4-like): involved in, IBA

Further genes annotated to more specific terms (5):
DLD, NUDT19, A0AAA9T4D8, PCCA, MMUT

Identifier: GO:0006104
Synonyms: succinyl-CoA metabolism
Parent terms: is a acyl-CoA metabolic process
Child terms with annotated genes: succinyl-CoA catabolic process (2); succinyl-CoA biosynthetic process (4)
